PKNOX1 (PBX/knotted 1 homeobox 1)
Homo sapiens, ChEA3 tissue library, skin

Content: genes co-expressed with the factor in samples of this tissue

Co-expressed genes (300):
CH17-223I5.7, RP5-966M1.5, SPANXD, CTD-2353N24.1, PTTG1P1, MTND4P11, CTF2P, KRT8P23, RP11-365D23.4, RP3-522D1.2, RP11-956A19.1, RPL31P15, GPR62, RP11-162G10.1, ANKRD26P4, SLC35E1, RP13-33H18.1, KCTD16, TSGA10, PRAMEF17, AC008173.1, NDUFB1P2, RPL7P24, RP13-210D15.4, METTL15P1,
MLLT10P1, NBPF20, UACA, TMEM213, MED17, UTP25, FRMPD3, ADAMTS6, ZNF780A, CTRC, BEND2, ADGRD2, MGARP, AC127070.1, RAB29, CTC-281F24.3, MBOAT4, GUSBP2, OLFM5P, PRND, AL354828.2, STMND1, ZNF350, TCF23, HAMP,
ACOXL, CFAP97D1, WDR35, AC016712.1, IGHVII-30-43, KCTD19, SULT2A1, BNIP3P28, AC110926.4, CABP4, DFFB, RHBG, TMEM266, ILKAP, IZUMO2, ATP1A4, CTD-2521M24.4, MRPS17P1, ABHD1, KLHDC10, SCN3B, PABIR3, MORN3, DACT3, ARHGDIG,
RBBP4P2, RP11-586D19.1, IQCC, CTB-50L17.14, AC007394.3, METTL15, PNLIPRP1, SLC12A3, TBC1D30, CATSPERG, RP11-229P13.2, GPR82, METAP1D, RP11-58E21.1, SMIM31, PTGES3L, RBBP5, C1orf167, ZNF674, WFDC8, RP11-52B19.10, FRRS1L, VSIG1, RP11-265D19.6, HMGB1P39,
DTWD2, MYCBPAP, USP29, BCL2L15, SEMA4G, MEFV, ZNF713, SCIMP, RP5-961K14.2, NMNAT1, SDCCAG8, DIRAS2, PDZD7, AL645728.1, CD22, TPTE2P2, CTB-159G17.3, NCMAP, FCAR, CYP1A2, C5AR2, ZNF382, A1BG, CEACAM22P, RP3-499B10.3,
PSPN, ACTG1P9, CIMIP5, RP1L1, PON1, ANKRD62, C5AR1, TMEM105, OR1AB1P, CIRSR, ZFR2, HERC4, NLRP12, CFAP74, ZNF385C, CDC40, ZNF556, TSLIG3C, ZNF835, KCNQ5, ABCC6, SH2D4A, TMEM191C, KNG1, TBXA2R,
RASL10B, AL353898.1, RP11-583F2.1, CMB9-22P13.1, IYD, FTLP6, TMEM145, VENTXP4, RP11-270M14.1, IL12RB1, SLC26A8, KCNA7, KCNG4, TERB1, ACBD7, RP11-231P20.2, IZUMO1, IFT20, AL049794.1, ARL11, FANCD2OS, SPIB, ZNF12, KLF2P4, NUGGC,
PADI4, LPO, RP11-347C12.3, RP11-124D2.7, IFT22, AC004953.1, MAGEB10, RASGRP3, MYT1L, POLN, CCDC200, AC069542.1, IGHVII-20-3, ZNF19, AC007347.1, RP11-331G2.6, F2RL3, ZRSR2, RPS6P20, ADAM29, SPACA6, POU5F1B, SPC25, FAM221B, ABCB9,
SLC36A3, SLC52A1, AGBL4, OLA1P2, AP006285.1, AP006285.2, AC012454.4, LINC00328-2P, ASB18, NPFFR1, RAB3B, CATIP, PDE4C, FBXL18, SWSAP1, CDH18, RP11-1348G14.1, SAG, ZNF169, YWHAQP5, LILRB1, E2F3P2, TSLIG1, RP11-307A17.2, SYT5,
CYP3A43, ENPP7P8, SLC28A2, GSTT4, TMEM150B, IFT80, PRLHR, RP11-169L17.3, SRARP, RBM22P2, TRNAU1AP, MTND4P30, RP11-648O15.1, FAM227A, NSRP1, RP1-217P22.2, RPLP0P2, LRRD1, INGX, VWCE, AC009967.3, SLC11A1, CCDC198, DRC8, CLEC4C,
ZNF283, SVOP, PDCD6IPP2, RP11-77H9.1, MAK, RP11-346I3.2, AC129778.2, NYAP2, RP11-339B9.1, FCRL2, NME9, ZIK1P1, OR51E2, WASF3, CHRNA7, NANOGP1, RP11-624J6.2, ZBTB8B, LINC03042, LRTOMT, ZNF716, CEP112, HCAR1, AC156455.2, GP2,
RP11-153I24.5, ELOCP33, CA5A, RP11-483G21.3, AGMAT, RP11-551L14.4, CDH17, HSCB, PLEKHD1, SLC7A9, ZNF154, AL691477.1, RP11-444J21.2, PRAM1, HINFP, ZNF554, GYG2P1, NIM1K, AC005086.2, AL365202.1, ZNF383, RP11-617J18.1, POFUT3, RP11-492D6.3, RP11-111M22.2
